Transcription factor: SPIC (Spi-C transcription factor)
Species: Homo sapiens
Database: ChEA3 tissue library, fibroblast
Content: genes co-expressed with the factor in samples of this tissue

Co-expressed genes (300):
FCAMR, TRAJ9, PPBPP1, TRAJ20, CD8B2, TRBV11-1, HLA-DQB3, CYCSP41, IGHD, CTD-2396E7.7, RP5-866L20.2, SGO1P1, IGHJ3, ADAMDEC1, RPL23AP54, TRAJ35, THEM7P, AC233755.1, IGLV7-35, CCL19, IFNA10, TRBV18, KIR3DL2, FMO2, RP11-358D17.1,
GP1BA, CTD-2509G16.3, RBP5, RP11-43P8.2, IGKV2-30, IGHV4-28, PTGDS, MRPS35P2, TRIM77BP, CTSH, VPREB1, IGKV2-24, C4B_2, SELP, RPS29P13, KRT71, IRF8, DEFB128, RP11-790I12.3, OR4A7P, RP11-338C15.2, OR10K1, OR10H1, DEFB4B, TRIM42,
ASB10, RP11-686D22.10, CCL21, RP11-629O19.1, MMP7, CYTIP, GNAI2P2, IGHV4-59, CR2, MRGPRX1, NANOGP4, RP11-718M20.5, TKTL2, TRBV26, IGLV3-10, PAPLN, TRAV1-1, HMGN1P7, TRAV1-2, CTB-55P19.1, CD74, OR2I1, MTND1P18, RP13-278H16.2, KRTAP5-3,
NEFLP1, KRT8P1, AC009477.7, RAI2, TSPAN7, LGI2, TRDV2, IGHM, ZBTB16, NMTRQ-TTG12-1, PRAMEF11, ZNF123P, MRPL49P2, AC010740.1, IGHV3-66, AC008265.2, OR4M1, MRPS33P3, OR5J1P, C11orf96, PDCL2P1, SLED1, KRTAP5-5, RP11-136C24.1, RP11-757F18.3,
ACTRT2, UBD, NXF5, SAPCD2P1, OR2A3P, CH507-154B10.3, LGALS9, GXYLT1P2, C3, C4A, ECEL1P3, OR51D1, DEPP1, CXCL9, AC208162.1, AC225828.1, AC254847.1, ATF3, LST1, C4BPAP2, GJA4, AC019185.2, FKBP5, AC006445.1, MERTK,
TMEM248P1, NKX3-2, KRTAP21-4P, NFATC2, TMEM132C, OLFML2B, BMP8B, TNRC18P1, UGT2B27P, TNFSF11, RP11-715I4.1, CYSLTR2, KEL, UNC5C, GEM, PER1, RP11-368J21.4, OR6J1, RPS15AP34, NKD2, PNRC1, TRBV7-2, ZFP36, CEBPD, OTOP3,
U82695.5, PLXDC1, IGKV3D-11, TAS2R60, C2, CRACD, NMNAT1P5, SDK1, MTCO1P48, ENTPD1, IGHV4-34, OR13G1, RP11-12A20.12, PRR23D2, RP11-578F21.4, COL6A6, KRT19P4, GUCY1A1, GRID1, CLSTN3, LSAMP, IL16, HLA-V, SFRP4, TCIM,
RP11-57B24.2, FCER2, RAPGEF5, AXIN2, CMTM8, IL34, CGNL1, MAFB, CCND2P1, MMP23A, CPXM1, IGHV5-51, LY75-CD302, CX3CL1, COL6A5, SERPINF2, ASTL, GTF3AP1, FAM231B, SH3PXD2B, FHL5, FILIP1L, MMP11, ZMYND15, CXCL13,
CYP7B1, CLECL1, PRR23D1, GGT5, NRXN2, SLCO2B1, GUCY1B1, DMRT3, WDR86, RP11-44N21.2, OR6T1, PKP2, BCL2L11, CD79A, FOXO1, APOL3, ASH2LP1, PIM1, RP11-17P16.2, SOCS3, PCDHAC2, CSRNP1, EGR3, VWA1, RERG,
RNF144A, NOS2P2, GSC, CST1, PDLIM3, OR1R1, FMOD, GZMA, SEMG2, FOS, GAS7, RP11-713P14.1, MEIS2, RARRES1, SMOC2, OR52J3, ALOX15B, BNIP3P7, HLA-DRB3, PLEKHG1, SPARCL1, KIAA1217, IGKV3-11, IQSEC1, HLX,
PADI6, SAMHD1, SERPING1, PDE10A, FRZB, TBATA, AC011242.5, OR52U1P, AC007568.1, ACSL1, REPS2, CNN2P3, LCP2, XIRP1, CADPS2, CDH23, PGAM5P1, RP13-347D8.7, RARRES2, CHST15, ABCA6, C1QA, ANK2, AFAP1L2, TNFSF10,
STUM, CRIP1P3, MTND6P25, CCN4, LOC100421166, MNDA, RP11-777B9.5, PLA1A, PRM2, ZFHX3, STRA6, POPDC2, CNTN4, CYP4F24P, CIMAP1B, FOSB, RP11-107K17.2, PLAAT4, DUSP1, RP11-510P12.1, AC007115.3, JUNB, OR2A14, NEU4, TAMALIN
